# TMEM245

Organism: Homo sapiens
Source: miEAA, NPInter precursor

microRNAs (2):
hsa-mir-191, hsa-mir-222
